GO term: protein O-linked glycosylation
Species: Saccharomyces cerevisiae S288C
Database: Gene Ontology annotations
Description: A glycoprotein biosynthetic process starting with the covalent linkage of carbohydrate or carbohydrate derivative unit via a glycosidic bond to the oxygen atom of a serine, threonine, hydroxylysine, hydroxyproline or tyrosine side chain in a protein, which can be further elongated with the sequential addition of sugar units resulting in the formation of a protein O-linked glycan.
Identifier: GO:0006493
Synonyms: protein amino acid O-linked glycosylation
Parent terms: is a glycoprotein biosynthetic process
Child terms with annotated genes: protein O-linked glycosylation via mannose (12)
Aspect: biological process
Evidence codes: IBA biological aspect of ancestor; IC inferred by curator; IDA direct assay; IEA electronic annotation; IGI genetic interaction; IMP mutant phenotype; ISA sequence alignment

Genes annotated directly (15):
- MNN4 (Mnn4p): involved in, IMP PMID:9813355
- PMT5 (putative dolichyl-phosphate-mannose-protein mannosyltransferase PMT5): involved in, IEA
- MNN1 (alpha-1,3-mannosyltransferase MNN1): involved in, IDA PMID:7962051; IBA
- PMT7 (putative dolichyl-phosphate-mannose--protein mannosyltransferase): involved in, IEA
- MNT2 (alpha-1,3-mannosyltransferase MNT2): involved in, IGI with MNT3 PMID:10521541; IMP PMID:10521541; IBA
- PMT4 (dolichyl-phosphate-mannose-protein mannosyltransferase): involved in, IMP PMID:8585318; IEA
- PMT6 (dolichyl-phosphate-mannose-protein mannosyltransferase PMT6): involved in, IMP PMID:9184828; IEA
- KTR1 (alpha-1,2-mannosyltransferase KTR1): involved in, IGI with KTR3 PMID:9182588; IGI with KRE2 PMID:9182588
- KRE2 (alpha-1,2-mannosyltransferase KRE2): involved in, IMP PMID:1495972
- MNT3 (alpha-1,3-mannosyltransferase MNT3): involved in, IGI with MNT2 PMID:10521541; IMP PMID:10521541; IBA
- PMT3 (dolichyl-phosphate-mannose-protein mannosyltransferase PMT3): involved in, IEA; ISA PMID:8585318
- PMT1 (dolichyl-phosphate-mannose-protein mannosyltransferase PMT1): involved in, IEA
- PMT2 (dolichyl-phosphate-mannose-protein mannosyltransferase PMT2): involved in, IMP PMID:9184828; IEA
- KTR3 (mannosyltransferase KTR3): involved in, IGI with KRE2 PMID:9182588; IGI with KTR1 PMID:9182588
- MNT4 (putative alpha-1,3-mannosyltransferase): involved in, IC PMID:10521541; IBA

Further genes annotated to more specific terms (5):
- ROT1 (Rot1p)
- VPS74 (Vps74p)
- BFR1 (Bfr1p)
- KTR5 (putative mannosyltransferase)
- OST3 (dolichyl-diphosphooligosaccharide--protein glycotransferase OST3)
